Gene list: tor1a
Species: Homo sapiens
Database: Harmonizome dataset GeneRIF Biological Term Annotations
Description: torsin family 1, member A (torsin A). The protein encoded by this gene is a member of the AAA family of adenosine triphosphatases (ATPases), is related to the Clp protease/heat shock family and is expressed prominently in the substantia nigra pars compacta. Mutations in this gene result in the autosomal dominant disorder, torsion dystonia 1. [provided by RefSeq, Jul 2008] (NCBI Entrez Gene Database, 1861)
Set type: biological term
Association: gene-biological term associations from literature-supported statements describing functions of genes
Measurement: association by literature curation

Genes (3):
GNAL, THAP1, TOR1A
